SPANXN5 (Homo sapiens): relations recorded in curated interaction databases

SPANXN5 interacts with BANP (BioGRID) [PMID 33961781]; BPGM (BioGRID) [PMID 33961781]; C17orf75 (BioGRID) [PMID 33961781]; DESI1 (BioGRID) [PMID 33961781]; EHD1 (BioGRID) [PMID 33961781]; EHD4 (BioGRID) [PMID 33961781]; FTO (BioGRID) [PMID 33961781]; GPD1L (BioGRID) [PMID 33961781]; INTS14 (BioGRID) [PMID 33961781]; KLHL18 (BioGRID) [PMID 33961781]; LIG1 (BioGRID) [PMID 33961781]; METTL3 (BioGRID) [PMID 33961781]; PLEKHG1 (IntAct/BioGRID) [PMID 32203420]; PRUNE1 (BioGRID) [PMID 33961781]; TRIM11 (BioGRID) [PMID 33961781]; USP1 (BioGRID) [PMID 33961781].